GO term: oxidoreductase complex
Species: Canis lupus familiaris
Database: Gene Ontology annotations
Description: Any protein complex that possesses oxidoreductase activity.
Identifier: GO:1990204
Synonyms: oxidation-reduction complex; redox complex
Parent terms: is a catalytic complex
Child terms with annotated genes: glycine cleavage complex (4); ribonucleoside-diphosphate reductase complex (2); procollagen-proline 4-dioxygenase complex (3); NADH dehydrogenase complex (58); fatty acid beta-oxidation multienzyme complex (2); NADPH oxidase complex (14); alpha-ketoacid dehydrogenase complex (18); isocitrate dehydrogenase complex (NAD+) (1); respiratory chain complex II (succinate dehydrogenase) (3); respiratory chain complex III (7); respiratory chain complex IV (51); catalase complex (1); GMP reductase complex (2); nitric-oxide synthase complex (1)
Aspect: cellular component
Evidence codes: IEA electronic annotation

Genes annotated directly (1):
- HSD17B8 (hydroxysteroid 17-beta dehydrogenase 8): part of, IEA

Further genes annotated to more specific terms (167):
ND4, A0A8I3MLJ4, NDUFS4, COX4I1, UQCRQ, IDH3A, KAT2A, GMPR, NDUFA11, RAC2, NDUFV2, CYB5R3, COX6B2, GMPR2, NDUFS5, LOC119868178, NDUFB6, COX5B, A0A8I3RTA5, A0A8I3P4W9, ND5, HADHA, LOC100682956, NDUFA9, P4HA3,
A0A8I3NWB8, A0A8I3PDM7, UQCRC1, A0A8I3P0U7, NDUFA10, LOC119866674, CYBA, LOC100683076, LOC100684842, LOC481043, NDUFC1, NDUFV1, CYTB, NDUFS2, A0A8I3Q3I7, LOC119879505, MT-CO3, NDUFS1, A0A8I3N7T9, A0A8I3PKI6, A0A8I3P4I3, ND4L, A0A8I3PSZ0, KGD4, A0A8I3NU45,
MT-CO1, NDUFB1, NDUFA1, NDUFB5, DLD, NOX3, NDUFB3, NDUFS3, P4HB, COX7A2, SDHD, DLST, DUOX1, NDUFS7, A0A8I3NNB8, DUOX2, COX2, NDUFB10, NCF4, LOC102153059, SDHC, NDUFA8, LOC102151754, A0A8I3MWG4, RRM1,
A0A8I3NMT8, LOC477508, LOC102155410, NDUFS6, A0A8I3N6B7, DLAT, A0A8I3MMT1, A0A8I3RTM4, A0A8I3S710, LOC102156642, NDUFA6, A0A8I3P9C2, GLDC, RRM2, NDUFAF2, BCKDHA, A0A8I3Q4K5, LOC119872525, NDUFA13, A0A8I3RUB0, A0A8I3P6P5, P4HA1, PDHX, UQCRH, NDUFA3,
NDUFA2, NOX1, AMT, NDUFS8, LOC612644, PDK1, DBT, A0A8I3Q2Z9, LOC119866325, NDUFB2, DHTKD1, COX5A, ND3, NDUFA12, LOC106558390, GCSH, A0A8I3PF81, NDUFA5, LOC100684983, LOC119863903, A0A8I3MKF7, LOC100688724, A0A8I3S8Y2, NDUFB8, A0A8I3PI57,
A0A8I3P890, UQCRFS1, PDK2, A0A8I3NVJ4, NDUFB9, UQCRC2, NOXA1, COX7A1, COX7B2, COX7A2L, COX6A2, NDUFA7, ND1, F1PKU9, ND2, A0A8I3NCN2, NOX4, A0A8I3Q7X5, NDUFAB1, NDUFB7, CAT, NCF2, NOX5, A0A8I3PXU1, UQCR11,
OGDH, A0A8I3NPM4, A0A8I3N418, PDHA1, COX4I2, A0A8I3MTJ4, A0A8I3MUX8, SDHA, NOXO1, A0A8I3NKZ9, CYBB, NCF1, OGDHL, A0A8I3NJN4, LOC119876114, NDUFB4, A0A8I3PRV7
